# cytosol (GO:0005829) (part 2 of 2)

Organism: Homo sapiens
Source: miEAA, GO Annotations indirect mature

microRNAs, continued:
hsa-miR-4726-3p, hsa-miR-4726-5p, hsa-miR-4727-3p, hsa-miR-4727-5p, hsa-miR-4728-3p, hsa-miR-4728-5p, hsa-miR-4729, hsa-miR-4730, hsa-miR-4731-3p, hsa-miR-4731-5p, hsa-miR-4732-3p, hsa-miR-4732-5p, hsa-miR-4733-3p, hsa-miR-4733-5p, hsa-miR-4734, hsa-miR-4735-3p, hsa-miR-4735-5p, hsa-miR-4736, hsa-miR-4737, hsa-miR-4738-3p, hsa-miR-4738-5p, hsa-miR-4739, hsa-miR-4740-3p, hsa-miR-4740-5p, hsa-miR-4741,
hsa-miR-4742-3p, hsa-miR-4742-5p, hsa-miR-4743-3p, hsa-miR-4743-5p, hsa-miR-4744, hsa-miR-4745-3p, hsa-miR-4745-5p, hsa-miR-4746-3p, hsa-miR-4746-5p, hsa-miR-4747-3p, hsa-miR-4747-5p, hsa-miR-4748, hsa-miR-4749-3p, hsa-miR-4749-5p, hsa-miR-4750-3p, hsa-miR-4751, hsa-miR-4752, hsa-miR-4753-3p, hsa-miR-4753-5p, hsa-miR-4754, hsa-miR-4755-3p, hsa-miR-4755-5p, hsa-miR-4756-3p, hsa-miR-4756-5p, hsa-miR-4757-3p,
hsa-miR-4757-5p, hsa-miR-4758-3p, hsa-miR-4758-5p, hsa-miR-4759, hsa-miR-4760-3p, hsa-miR-4760-5p, hsa-miR-4761-3p, hsa-miR-4761-5p, hsa-miR-4762-3p, hsa-miR-4762-5p, hsa-miR-4763-3p, hsa-miR-4763-5p, hsa-miR-4764-3p, hsa-miR-4764-5p, hsa-miR-4765, hsa-miR-4766-3p, hsa-miR-4766-5p, hsa-miR-4767, hsa-miR-4768-3p, hsa-miR-4768-5p, hsa-miR-4769-3p, hsa-miR-4769-5p, hsa-miR-4770, hsa-miR-4771, hsa-miR-4772-3p,
hsa-miR-4772-5p, hsa-miR-4773, hsa-miR-4774-3p, hsa-miR-4774-5p, hsa-miR-4775, hsa-miR-4776-3p, hsa-miR-4776-5p, hsa-miR-4777-3p, hsa-miR-4777-5p, hsa-miR-4778-3p, hsa-miR-4778-5p, hsa-miR-4779, hsa-miR-4780, hsa-miR-4781-3p, hsa-miR-4781-5p, hsa-miR-4782-3p, hsa-miR-4782-5p, hsa-miR-4783-3p, hsa-miR-4783-5p, hsa-miR-4784, hsa-miR-4785, hsa-miR-4786-3p, hsa-miR-4786-5p, hsa-miR-4787-3p, hsa-miR-4787-5p,
hsa-miR-4789-3p, hsa-miR-4789-5p, hsa-miR-4790-3p, hsa-miR-4790-5p, hsa-miR-4791, hsa-miR-4793-3p, hsa-miR-4793-5p, hsa-miR-4794, hsa-miR-4795-3p, hsa-miR-4795-5p, hsa-miR-4796-3p, hsa-miR-4796-5p, hsa-miR-4797-3p, hsa-miR-4797-5p, hsa-miR-4798-3p, hsa-miR-4798-5p, hsa-miR-4799-3p, hsa-miR-4799-5p, hsa-miR-4800-3p, hsa-miR-4800-5p, hsa-miR-4801, hsa-miR-4802-3p, hsa-miR-4802-5p, hsa-miR-4803, hsa-miR-4804-3p,
hsa-miR-4804-5p, hsa-miR-483-3p, hsa-miR-483-5p, hsa-miR-484, hsa-miR-485-3p, hsa-miR-485-5p, hsa-miR-486-3p, hsa-miR-486-5p, hsa-miR-487a-3p, hsa-miR-487a-5p, hsa-miR-487b-3p, hsa-miR-487b-5p, hsa-miR-488-3p, hsa-miR-488-5p, hsa-miR-489-3p, hsa-miR-489-5p, hsa-miR-490-3p, hsa-miR-490-5p, hsa-miR-491-3p, hsa-miR-491-5p, hsa-miR-492, hsa-miR-493-3p, hsa-miR-493-5p, hsa-miR-494-3p, hsa-miR-494-5p,
hsa-miR-495-3p, hsa-miR-495-5p, hsa-miR-496, hsa-miR-497-3p, hsa-miR-497-5p, hsa-miR-498-5p, hsa-miR-4999-3p, hsa-miR-4999-5p, hsa-miR-499a-3p, hsa-miR-499a-5p, hsa-miR-499b-3p, hsa-miR-499b-5p, hsa-miR-5000-3p, hsa-miR-5000-5p, hsa-miR-5001-3p, hsa-miR-5001-5p, hsa-miR-5002-3p, hsa-miR-5002-5p, hsa-miR-5003-3p, hsa-miR-5003-5p, hsa-miR-5004-3p, hsa-miR-5004-5p, hsa-miR-5006-3p, hsa-miR-5006-5p, hsa-miR-5007-3p,
hsa-miR-5007-5p, hsa-miR-5008-3p, hsa-miR-5008-5p, hsa-miR-5009-3p, hsa-miR-5009-5p, hsa-miR-500a-3p, hsa-miR-500a-5p, hsa-miR-500b-3p, hsa-miR-500b-5p, hsa-miR-501-3p, hsa-miR-501-5p, hsa-miR-5010-3p, hsa-miR-5010-5p, hsa-miR-5011-3p, hsa-miR-5011-5p, hsa-miR-502-3p, hsa-miR-502-5p, hsa-miR-503-3p, hsa-miR-503-5p, hsa-miR-504-3p, hsa-miR-504-5p, hsa-miR-5047, hsa-miR-505-3p, hsa-miR-505-5p, hsa-miR-506-3p,
hsa-miR-506-5p, hsa-miR-507, hsa-miR-508-3p, hsa-miR-508-5p, hsa-miR-5087, hsa-miR-5088-3p, hsa-miR-5088-5p, hsa-miR-5089-3p, hsa-miR-5089-5p, hsa-miR-509-3-5p, hsa-miR-509-3p, hsa-miR-509-5p, hsa-miR-5090, hsa-miR-5091, hsa-miR-5092, hsa-miR-5093, hsa-miR-5094, hsa-miR-510-3p, hsa-miR-510-5p, hsa-miR-5100, hsa-miR-511-3p, hsa-miR-511-5p, hsa-miR-512-3p, hsa-miR-512-5p, hsa-miR-513a-3p,
hsa-miR-513a-5p, hsa-miR-513b-3p, hsa-miR-513b-5p, hsa-miR-513c-3p, hsa-miR-513c-5p, hsa-miR-514a-3p, hsa-miR-514a-5p, hsa-miR-514b-3p, hsa-miR-514b-5p, hsa-miR-515-3p, hsa-miR-515-5p, hsa-miR-516a-3p, hsa-miR-516a-5p, hsa-miR-516b-3p, hsa-miR-516b-5p, hsa-miR-517-5p, hsa-miR-517a-3p, hsa-miR-517b-3p, hsa-miR-517c-3p, hsa-miR-5186, hsa-miR-5187-3p, hsa-miR-5187-5p, hsa-miR-5188, hsa-miR-5189-3p, hsa-miR-5189-5p,
hsa-miR-518a-3p, hsa-miR-518a-5p, hsa-miR-518b, hsa-miR-518c-3p, hsa-miR-518c-5p, hsa-miR-518d-3p, hsa-miR-518d-5p, hsa-miR-518e-3p, hsa-miR-518e-5p, hsa-miR-518f-3p, hsa-miR-518f-5p, hsa-miR-5190, hsa-miR-5191, hsa-miR-5192, hsa-miR-5193, hsa-miR-5194, hsa-miR-5195-3p, hsa-miR-5195-5p, hsa-miR-5196-3p, hsa-miR-5196-5p, hsa-miR-5197-3p, hsa-miR-5197-5p, hsa-miR-519a-3p, hsa-miR-519a-5p, hsa-miR-519b-3p,
hsa-miR-519b-5p, hsa-miR-519c-3p, hsa-miR-519c-5p, hsa-miR-519d-3p, hsa-miR-519d-5p, hsa-miR-519e-3p, hsa-miR-519e-5p, hsa-miR-520a-3p, hsa-miR-520a-5p, hsa-miR-520b-3p, hsa-miR-520c-3p, hsa-miR-520c-5p, hsa-miR-520d-3p, hsa-miR-520d-5p, hsa-miR-520e-3p, hsa-miR-520f-3p, hsa-miR-520f-5p, hsa-miR-520g-3p, hsa-miR-520g-5p, hsa-miR-520h, hsa-miR-521, hsa-miR-522-3p, hsa-miR-522-5p, hsa-miR-523-3p, hsa-miR-523-5p,
hsa-miR-524-3p, hsa-miR-524-5p, hsa-miR-525-3p, hsa-miR-525-5p, hsa-miR-526a-5p, hsa-miR-526b-3p, hsa-miR-526b-5p, hsa-miR-527, hsa-miR-532-3p, hsa-miR-532-5p, hsa-miR-539-3p, hsa-miR-539-5p, hsa-miR-541-3p, hsa-miR-541-5p, hsa-miR-542-3p, hsa-miR-542-5p, hsa-miR-543, hsa-miR-544a, hsa-miR-544b, hsa-miR-545-3p, hsa-miR-545-5p, hsa-miR-548a-3p, hsa-miR-548a-5p, hsa-miR-548aa, hsa-miR-548ab,
hsa-miR-548ac, hsa-miR-548ad-3p, hsa-miR-548ad-5p, hsa-miR-548ae-3p, hsa-miR-548ae-5p, hsa-miR-548ag, hsa-miR-548ah-3p, hsa-miR-548ah-5p, hsa-miR-548ai, hsa-miR-548aj-3p, hsa-miR-548aj-5p, hsa-miR-548ak, hsa-miR-548al, hsa-miR-548am-3p, hsa-miR-548am-5p, hsa-miR-548an, hsa-miR-548ao-3p, hsa-miR-548ao-5p, hsa-miR-548ap-3p, hsa-miR-548ap-5p, hsa-miR-548aq-3p, hsa-miR-548aq-5p, hsa-miR-548ar-3p, hsa-miR-548ar-5p, hsa-miR-548as-3p,
hsa-miR-548as-5p, hsa-miR-548at-3p, hsa-miR-548at-5p, hsa-miR-548au-3p, hsa-miR-548au-5p, hsa-miR-548av-3p, hsa-miR-548av-5p, hsa-miR-548aw, hsa-miR-548ax, hsa-miR-548ay-3p, hsa-miR-548ay-5p, hsa-miR-548az-3p, hsa-miR-548az-5p, hsa-miR-548b-3p, hsa-miR-548b-5p, hsa-miR-548ba, hsa-miR-548bb-3p, hsa-miR-548bb-5p, hsa-miR-548c-3p, hsa-miR-548c-5p, hsa-miR-548d-3p, hsa-miR-548d-5p, hsa-miR-548e-3p, hsa-miR-548e-5p, hsa-miR-548f-3p,
hsa-miR-548f-5p, hsa-miR-548g-3p, hsa-miR-548g-5p, hsa-miR-548h-3p, hsa-miR-548h-5p, hsa-miR-548i, hsa-miR-548j-3p, hsa-miR-548j-5p, hsa-miR-548k, hsa-miR-548l, hsa-miR-548m, hsa-miR-548n, hsa-miR-548o-3p, hsa-miR-548o-5p, hsa-miR-548p, hsa-miR-548q, hsa-miR-548s, hsa-miR-548t-3p, hsa-miR-548t-5p, hsa-miR-548u, hsa-miR-548v, hsa-miR-548w, hsa-miR-548x-3p, hsa-miR-548x-5p, hsa-miR-548y,
hsa-miR-548z, hsa-miR-549a-3p, hsa-miR-550a-3-5p, hsa-miR-550a-3p, hsa-miR-550a-5p, hsa-miR-550b-2-5p, hsa-miR-550b-3p, hsa-miR-551a, hsa-miR-551b-3p, hsa-miR-551b-5p, hsa-miR-552-3p, hsa-miR-552-5p, hsa-miR-553, hsa-miR-554, hsa-miR-555, hsa-miR-556-3p, hsa-miR-556-5p, hsa-miR-557, hsa-miR-5571-3p, hsa-miR-5571-5p, hsa-miR-5572, hsa-miR-5579-3p, hsa-miR-5579-5p, hsa-miR-558, hsa-miR-5580-3p,
hsa-miR-5580-5p, hsa-miR-5581-3p, hsa-miR-5581-5p, hsa-miR-5582-3p, hsa-miR-5582-5p, hsa-miR-5583-3p, hsa-miR-5583-5p, hsa-miR-5584-3p, hsa-miR-5584-5p, hsa-miR-5585-3p, hsa-miR-5585-5p, hsa-miR-5586-3p, hsa-miR-5586-5p, hsa-miR-5587-3p, hsa-miR-5587-5p, hsa-miR-5588-3p, hsa-miR-5588-5p, hsa-miR-5589-3p, hsa-miR-5589-5p, hsa-miR-559, hsa-miR-5590-3p, hsa-miR-5590-5p, hsa-miR-5591-3p, hsa-miR-5591-5p, hsa-miR-561-3p,
hsa-miR-561-5p, hsa-miR-562, hsa-miR-563, hsa-miR-564, hsa-miR-567, hsa-miR-568, hsa-miR-5680, hsa-miR-5681a, hsa-miR-5681b, hsa-miR-5682, hsa-miR-5683, hsa-miR-5684, hsa-miR-5685, hsa-miR-5687, hsa-miR-5688, hsa-miR-5689, hsa-miR-569, hsa-miR-5690, hsa-miR-5691, hsa-miR-5692a, hsa-miR-5692b, hsa-miR-5692c, hsa-miR-5693, hsa-miR-5694, hsa-miR-5695,
hsa-miR-5696, hsa-miR-5697, hsa-miR-5698, hsa-miR-5699-3p, hsa-miR-5699-5p, hsa-miR-570-3p, hsa-miR-570-5p, hsa-miR-5700, hsa-miR-5701, hsa-miR-5702, hsa-miR-5703, hsa-miR-5704, hsa-miR-5705, hsa-miR-5706, hsa-miR-5707, hsa-miR-5708, hsa-miR-571, hsa-miR-572, hsa-miR-573, hsa-miR-5739, hsa-miR-574-3p, hsa-miR-574-5p, hsa-miR-575, hsa-miR-576-3p, hsa-miR-576-5p,
hsa-miR-577, hsa-miR-578, hsa-miR-5787, hsa-miR-579-3p, hsa-miR-580-3p, hsa-miR-580-5p, hsa-miR-581, hsa-miR-582-3p, hsa-miR-582-5p, hsa-miR-583, hsa-miR-584-3p, hsa-miR-584-5p, hsa-miR-585-3p, hsa-miR-585-5p, hsa-miR-586, hsa-miR-587, hsa-miR-588, hsa-miR-589-3p, hsa-miR-589-5p, hsa-miR-590-3p, hsa-miR-590-5p, hsa-miR-591, hsa-miR-592, hsa-miR-593-3p, hsa-miR-593-5p,
hsa-miR-595, hsa-miR-596, hsa-miR-597-3p, hsa-miR-597-5p, hsa-miR-598-3p, hsa-miR-598-5p, hsa-miR-599, hsa-miR-600, hsa-miR-601, hsa-miR-602, hsa-miR-603, hsa-miR-604, hsa-miR-605-3p, hsa-miR-605-5p, hsa-miR-606, hsa-miR-6068, hsa-miR-6069, hsa-miR-607, hsa-miR-6070, hsa-miR-6071, hsa-miR-6072, hsa-miR-6073, hsa-miR-6074, hsa-miR-6075, hsa-miR-6076,
hsa-miR-6077, hsa-miR-6078, hsa-miR-6079, hsa-miR-608, hsa-miR-6080, hsa-miR-6081, hsa-miR-6082, hsa-miR-6083, hsa-miR-6084, hsa-miR-6085, hsa-miR-6086, hsa-miR-6088, hsa-miR-6089, hsa-miR-609, hsa-miR-6090, hsa-miR-610, hsa-miR-611, hsa-miR-612, hsa-miR-6124, hsa-miR-6125, hsa-miR-6126, hsa-miR-6127, hsa-miR-6128, hsa-miR-6129, hsa-miR-613,
hsa-miR-6130, hsa-miR-6131, hsa-miR-6132, hsa-miR-6133, hsa-miR-6134, hsa-miR-614, hsa-miR-615-3p, hsa-miR-615-5p, hsa-miR-616-3p, hsa-miR-616-5p, hsa-miR-6165, hsa-miR-617, hsa-miR-618, hsa-miR-619-3p, hsa-miR-619-5p, hsa-miR-620, hsa-miR-621, hsa-miR-622, hsa-miR-623, hsa-miR-624-3p, hsa-miR-624-5p, hsa-miR-625-3p, hsa-miR-625-5p, hsa-miR-626, hsa-miR-627-3p,
hsa-miR-627-5p, hsa-miR-628-3p, hsa-miR-628-5p, hsa-miR-629-3p, hsa-miR-629-5p, hsa-miR-630, hsa-miR-631, hsa-miR-632, hsa-miR-633, hsa-miR-634, hsa-miR-635, hsa-miR-636, hsa-miR-637, hsa-miR-638, hsa-miR-639, hsa-miR-640, hsa-miR-641, hsa-miR-642a-3p, hsa-miR-642a-5p, hsa-miR-642b-3p, hsa-miR-642b-5p, hsa-miR-643, hsa-miR-644a, hsa-miR-645, hsa-miR-646,
hsa-miR-647, hsa-miR-648, hsa-miR-649, hsa-miR-6499-3p, hsa-miR-6499-5p, hsa-miR-650, hsa-miR-6500-3p, hsa-miR-6500-5p, hsa-miR-6501-3p, hsa-miR-6501-5p, hsa-miR-6502-3p, hsa-miR-6502-5p, hsa-miR-6503-3p, hsa-miR-6503-5p, hsa-miR-6504-3p, hsa-miR-6504-5p, hsa-miR-6505-3p, hsa-miR-6505-5p, hsa-miR-6506-3p, hsa-miR-6506-5p, hsa-miR-6507-3p, hsa-miR-6507-5p, hsa-miR-6508-3p, hsa-miR-6508-5p, hsa-miR-6509-3p,
hsa-miR-6509-5p, hsa-miR-651-3p, hsa-miR-651-5p, hsa-miR-6510-3p, hsa-miR-6510-5p, hsa-miR-6511a-3p, hsa-miR-6511a-5p, hsa-miR-6511b-3p, hsa-miR-6511b-5p, hsa-miR-6512-3p, hsa-miR-6512-5p, hsa-miR-6513-3p, hsa-miR-6513-5p, hsa-miR-6514-3p, hsa-miR-6514-5p, hsa-miR-6515-3p, hsa-miR-6515-5p, hsa-miR-6516-3p, hsa-miR-6516-5p, hsa-miR-652-3p, hsa-miR-652-5p, hsa-miR-653-3p, hsa-miR-653-5p, hsa-miR-654-3p, hsa-miR-654-5p,
hsa-miR-655-3p, hsa-miR-655-5p, hsa-miR-656-3p, hsa-miR-656-5p, hsa-miR-657, hsa-miR-658, hsa-miR-659-3p, hsa-miR-659-5p, hsa-miR-660-3p, hsa-miR-660-5p, hsa-miR-661, hsa-miR-662, hsa-miR-663a, hsa-miR-663b, hsa-miR-664a-3p, hsa-miR-664a-5p, hsa-miR-664b-3p, hsa-miR-664b-5p, hsa-miR-665, hsa-miR-668-3p, hsa-miR-668-5p, hsa-miR-670-3p, hsa-miR-670-5p, hsa-miR-671-3p, hsa-miR-671-5p,
hsa-miR-6715a-3p, hsa-miR-6715b-3p, hsa-miR-6715b-5p, hsa-miR-6716-3p, hsa-miR-6716-5p, hsa-miR-6717-5p, hsa-miR-6718-5p, hsa-miR-6719-3p, hsa-miR-6720-3p, hsa-miR-6720-5p, hsa-miR-6721-5p, hsa-miR-6722-3p, hsa-miR-6722-5p, hsa-miR-6724-5p, hsa-miR-6726-3p, hsa-miR-6726-5p, hsa-miR-6727-3p, hsa-miR-6727-5p, hsa-miR-6728-3p, hsa-miR-6728-5p, hsa-miR-6729-3p, hsa-miR-6729-5p, hsa-miR-6730-3p, hsa-miR-6730-5p, hsa-miR-6731-3p,
hsa-miR-6731-5p, hsa-miR-6732-3p, hsa-miR-6732-5p, hsa-miR-6733-3p, hsa-miR-6733-5p, hsa-miR-6734-3p, hsa-miR-6734-5p, hsa-miR-6735-3p, hsa-miR-6735-5p, hsa-miR-6736-3p, hsa-miR-6736-5p, hsa-miR-6737-3p, hsa-miR-6737-5p, hsa-miR-6738-3p, hsa-miR-6738-5p, hsa-miR-6739-3p, hsa-miR-6739-5p, hsa-miR-6740-3p, hsa-miR-6740-5p, hsa-miR-6741-3p, hsa-miR-6741-5p, hsa-miR-6742-3p, hsa-miR-6742-5p, hsa-miR-6743-3p, hsa-miR-6743-5p,
hsa-miR-6744-3p, hsa-miR-6744-5p, hsa-miR-6745, hsa-miR-6746-3p, hsa-miR-6746-5p, hsa-miR-6747-3p, hsa-miR-6747-5p, hsa-miR-6748-3p, hsa-miR-6748-5p, hsa-miR-6749-3p, hsa-miR-6749-5p, hsa-miR-675-3p, hsa-miR-675-5p, hsa-miR-6750-3p, hsa-miR-6750-5p, hsa-miR-6751-3p, hsa-miR-6751-5p, hsa-miR-6752-3p, hsa-miR-6752-5p, hsa-miR-6753-3p, hsa-miR-6753-5p, hsa-miR-6754-3p, hsa-miR-6754-5p, hsa-miR-6755-3p, hsa-miR-6755-5p,
hsa-miR-6756-3p, hsa-miR-6756-5p, hsa-miR-6757-3p, hsa-miR-6757-5p, hsa-miR-6758-3p, hsa-miR-6758-5p, hsa-miR-6759-3p, hsa-miR-6759-5p, hsa-miR-676-3p, hsa-miR-676-5p, hsa-miR-6760-3p, hsa-miR-6760-5p, hsa-miR-6761-3p, hsa-miR-6761-5p, hsa-miR-6762-3p, hsa-miR-6762-5p, hsa-miR-6763-3p, hsa-miR-6763-5p, hsa-miR-6764-3p, hsa-miR-6764-5p, hsa-miR-6765-3p, hsa-miR-6765-5p, hsa-miR-6766-3p, hsa-miR-6766-5p, hsa-miR-6767-3p,
hsa-miR-6767-5p, hsa-miR-6768-3p, hsa-miR-6768-5p, hsa-miR-6769a-3p, hsa-miR-6769a-5p, hsa-miR-6769b-3p, hsa-miR-6769b-5p, hsa-miR-6770-3p, hsa-miR-6770-5p, hsa-miR-6771-3p, hsa-miR-6771-5p, hsa-miR-6772-3p, hsa-miR-6772-5p, hsa-miR-6773-3p, hsa-miR-6773-5p, hsa-miR-6774-3p, hsa-miR-6774-5p, hsa-miR-6775-3p, hsa-miR-6775-5p, hsa-miR-6776-3p, hsa-miR-6776-5p, hsa-miR-6777-3p, hsa-miR-6777-5p, hsa-miR-6778-3p, hsa-miR-6778-5p,
hsa-miR-6779-3p, hsa-miR-6779-5p, hsa-miR-6780a-3p, hsa-miR-6780a-5p, hsa-miR-6780b-3p, hsa-miR-6780b-5p, hsa-miR-6781-3p, hsa-miR-6781-5p, hsa-miR-6782-3p, hsa-miR-6782-5p, hsa-miR-6783-3p, hsa-miR-6783-5p, hsa-miR-6784-3p, hsa-miR-6784-5p, hsa-miR-6785-3p, hsa-miR-6785-5p, hsa-miR-6786-3p, hsa-miR-6786-5p, hsa-miR-6787-3p, hsa-miR-6787-5p, hsa-miR-6788-3p, hsa-miR-6788-5p, hsa-miR-6789-3p, hsa-miR-6789-5p, hsa-miR-6790-3p,
hsa-miR-6790-5p, hsa-miR-6791-3p, hsa-miR-6791-5p, hsa-miR-6792-3p, hsa-miR-6792-5p, hsa-miR-6793-3p, hsa-miR-6793-5p, hsa-miR-6794-3p, hsa-miR-6794-5p, hsa-miR-6795-3p, hsa-miR-6795-5p, hsa-miR-6796-3p, hsa-miR-6796-5p, hsa-miR-6797-3p, hsa-miR-6797-5p, hsa-miR-6798-3p, hsa-miR-6798-5p, hsa-miR-6799-3p, hsa-miR-6799-5p, hsa-miR-6800-3p, hsa-miR-6800-5p, hsa-miR-6801-3p, hsa-miR-6801-5p, hsa-miR-6802-3p, hsa-miR-6802-5p,
hsa-miR-6803-3p, hsa-miR-6803-5p, hsa-miR-6804-3p, hsa-miR-6804-5p, hsa-miR-6805-3p, hsa-miR-6805-5p, hsa-miR-6806-3p, hsa-miR-6806-5p, hsa-miR-6807-3p, hsa-miR-6807-5p, hsa-miR-6808-3p, hsa-miR-6808-5p, hsa-miR-6809-3p, hsa-miR-6809-5p, hsa-miR-6810-3p, hsa-miR-6810-5p, hsa-miR-6811-3p, hsa-miR-6811-5p, hsa-miR-6812-3p, hsa-miR-6812-5p, hsa-miR-6813-3p, hsa-miR-6813-5p, hsa-miR-6814-5p, hsa-miR-6815-3p, hsa-miR-6815-5p,
hsa-miR-6816-3p, hsa-miR-6816-5p, hsa-miR-6817-3p, hsa-miR-6817-5p, hsa-miR-6818-3p, hsa-miR-6818-5p, hsa-miR-6819-3p, hsa-miR-6819-5p, hsa-miR-6820-3p, hsa-miR-6820-5p, hsa-miR-6821-3p, hsa-miR-6821-5p, hsa-miR-6822-3p, hsa-miR-6822-5p, hsa-miR-6823-3p, hsa-miR-6823-5p, hsa-miR-6824-3p, hsa-miR-6824-5p, hsa-miR-6825-3p, hsa-miR-6825-5p, hsa-miR-6826-3p, hsa-miR-6826-5p, hsa-miR-6827-3p, hsa-miR-6827-5p, hsa-miR-6828-3p,
hsa-miR-6828-5p, hsa-miR-6829-3p, hsa-miR-6829-5p, hsa-miR-6830-3p, hsa-miR-6830-5p, hsa-miR-6831-3p, hsa-miR-6831-5p, hsa-miR-6832-3p, hsa-miR-6832-5p, hsa-miR-6833-3p, hsa-miR-6833-5p, hsa-miR-6834-3p, hsa-miR-6834-5p, hsa-miR-6835-3p, hsa-miR-6835-5p, hsa-miR-6836-3p, hsa-miR-6836-5p, hsa-miR-6837-3p, hsa-miR-6837-5p, hsa-miR-6838-3p, hsa-miR-6838-5p, hsa-miR-6839-3p, hsa-miR-6839-5p, hsa-miR-6840-3p, hsa-miR-6840-5p,
hsa-miR-6841-3p, hsa-miR-6841-5p, hsa-miR-6842-3p, hsa-miR-6842-5p, hsa-miR-6843-3p, hsa-miR-6844, hsa-miR-6845-3p, hsa-miR-6845-5p, hsa-miR-6846-3p, hsa-miR-6846-5p, hsa-miR-6847-3p, hsa-miR-6847-5p, hsa-miR-6848-3p, hsa-miR-6848-5p, hsa-miR-6849-3p, hsa-miR-6849-5p, hsa-miR-6850-3p, hsa-miR-6850-5p, hsa-miR-6851-3p, hsa-miR-6851-5p, hsa-miR-6852-3p, hsa-miR-6852-5p, hsa-miR-6853-3p, hsa-miR-6853-5p, hsa-miR-6854-3p,
hsa-miR-6854-5p, hsa-miR-6855-3p, hsa-miR-6855-5p, hsa-miR-6856-3p, hsa-miR-6856-5p, hsa-miR-6857-3p, hsa-miR-6857-5p, hsa-miR-6858-3p, hsa-miR-6858-5p, hsa-miR-6859-3p, hsa-miR-6859-5p, hsa-miR-6860, hsa-miR-6861-3p, hsa-miR-6861-5p, hsa-miR-6862-3p, hsa-miR-6862-5p, hsa-miR-6863, hsa-miR-6864-3p, hsa-miR-6864-5p, hsa-miR-6865-3p, hsa-miR-6865-5p, hsa-miR-6866-3p, hsa-miR-6866-5p, hsa-miR-6867-3p, hsa-miR-6867-5p,
hsa-miR-6868-3p, hsa-miR-6868-5p, hsa-miR-6869-3p, hsa-miR-6869-5p, hsa-miR-6870-3p, hsa-miR-6870-5p, hsa-miR-6871-3p, hsa-miR-6871-5p, hsa-miR-6872-3p, hsa-miR-6872-5p, hsa-miR-6873-3p, hsa-miR-6873-5p, hsa-miR-6874-3p, hsa-miR-6874-5p, hsa-miR-6875-3p, hsa-miR-6875-5p, hsa-miR-6876-3p, hsa-miR-6876-5p, hsa-miR-6877-3p, hsa-miR-6877-5p, hsa-miR-6878-3p, hsa-miR-6878-5p, hsa-miR-6879-3p, hsa-miR-6879-5p, hsa-miR-6880-3p,
hsa-miR-6880-5p, hsa-miR-6881-3p, hsa-miR-6881-5p, hsa-miR-6882-3p, hsa-miR-6882-5p, hsa-miR-6883-3p, hsa-miR-6883-5p, hsa-miR-6884-3p, hsa-miR-6884-5p, hsa-miR-6885-3p, hsa-miR-6885-5p, hsa-miR-6886-3p, hsa-miR-6886-5p, hsa-miR-6887-3p, hsa-miR-6887-5p, hsa-miR-6888-3p, hsa-miR-6888-5p, hsa-miR-6889-3p, hsa-miR-6889-5p, hsa-miR-6890-3p, hsa-miR-6890-5p, hsa-miR-6891-3p, hsa-miR-6891-5p, hsa-miR-6892-3p, hsa-miR-6892-5p,
hsa-miR-6893-3p, hsa-miR-6893-5p, hsa-miR-6894-3p, hsa-miR-6894-5p, hsa-miR-6895-3p, hsa-miR-6895-5p, hsa-miR-7-1-3p, hsa-miR-7-2-3p, hsa-miR-7-5p, hsa-miR-708-3p, hsa-miR-708-5p, hsa-miR-7106-3p, hsa-miR-7106-5p, hsa-miR-7107-3p, hsa-miR-7107-5p, hsa-miR-7108-3p, hsa-miR-7108-5p, hsa-miR-7109-3p, hsa-miR-7109-5p, hsa-miR-711, hsa-miR-7110-3p, hsa-miR-7110-5p, hsa-miR-7111-3p, hsa-miR-7111-5p, hsa-miR-7112-3p,
hsa-miR-7112-5p, hsa-miR-7113-3p, hsa-miR-7113-5p, hsa-miR-7114-3p, hsa-miR-7114-5p, hsa-miR-7150, hsa-miR-7151-3p, hsa-miR-7151-5p, hsa-miR-7152-3p, hsa-miR-7152-5p, hsa-miR-7153-3p, hsa-miR-7153-5p, hsa-miR-7154-3p, hsa-miR-7154-5p, hsa-miR-7155-3p, hsa-miR-7155-5p, hsa-miR-7156-3p, hsa-miR-7156-5p, hsa-miR-7157-3p, hsa-miR-7157-5p, hsa-miR-7158-3p, hsa-miR-7158-5p, hsa-miR-7159-3p, hsa-miR-7159-5p, hsa-miR-7160-3p,
hsa-miR-7160-5p, hsa-miR-7161-3p, hsa-miR-7161-5p, hsa-miR-7162-3p, hsa-miR-7162-5p, hsa-miR-718, hsa-miR-744-3p, hsa-miR-744-5p, hsa-miR-7515, hsa-miR-758-3p, hsa-miR-758-5p, hsa-miR-759, hsa-miR-760, hsa-miR-761, hsa-miR-762, hsa-miR-764, hsa-miR-765, hsa-miR-766-3p, hsa-miR-766-5p, hsa-miR-767-3p, hsa-miR-767-5p, hsa-miR-769-3p, hsa-miR-769-5p, hsa-miR-770-5p, hsa-miR-7702,
hsa-miR-7703, hsa-miR-7704, hsa-miR-7705, hsa-miR-7706, hsa-miR-7843-3p, hsa-miR-7843-5p, hsa-miR-7844-5p, hsa-miR-7845-5p, hsa-miR-7846-3p, hsa-miR-7847-3p, hsa-miR-7848-3p, hsa-miR-7849-3p, hsa-miR-7850-5p, hsa-miR-7851-3p, hsa-miR-7852-3p, hsa-miR-7853-5p, hsa-miR-7854-3p, hsa-miR-7855-5p, hsa-miR-7856-5p, hsa-miR-7973, hsa-miR-7974, hsa-miR-7975, hsa-miR-7976, hsa-miR-7977, hsa-miR-7978,
hsa-miR-802, hsa-miR-8052, hsa-miR-8053, hsa-miR-8054, hsa-miR-8055, hsa-miR-8056, hsa-miR-8057, hsa-miR-8058, hsa-miR-8059, hsa-miR-8060, hsa-miR-8061, hsa-miR-8062, hsa-miR-8063, hsa-miR-8064, hsa-miR-8065, hsa-miR-8066, hsa-miR-8067, hsa-miR-8068, hsa-miR-8069, hsa-miR-8070, hsa-miR-8071, hsa-miR-8072, hsa-miR-8073, hsa-miR-8074, hsa-miR-8075,
hsa-miR-8076, hsa-miR-8077, hsa-miR-8078, hsa-miR-8079, hsa-miR-8080, hsa-miR-8081, hsa-miR-8082, hsa-miR-8083, hsa-miR-8084, hsa-miR-8085, hsa-miR-8086, hsa-miR-8087, hsa-miR-8088, hsa-miR-8089, hsa-miR-8485, hsa-miR-873-3p, hsa-miR-873-5p, hsa-miR-874-3p, hsa-miR-874-5p, hsa-miR-875-3p, hsa-miR-875-5p, hsa-miR-876-3p, hsa-miR-876-5p, hsa-miR-877-3p, hsa-miR-877-5p,
hsa-miR-885-3p, hsa-miR-885-5p, hsa-miR-887-3p, hsa-miR-887-5p, hsa-miR-888-3p, hsa-miR-888-5p, hsa-miR-889-3p, hsa-miR-889-5p, hsa-miR-890, hsa-miR-891a-3p, hsa-miR-891a-5p, hsa-miR-891b, hsa-miR-892a, hsa-miR-892b, hsa-miR-892c-3p, hsa-miR-892c-5p, hsa-miR-9-3p, hsa-miR-9-5p, hsa-miR-920, hsa-miR-921, hsa-miR-922, hsa-miR-924, hsa-miR-92a-1-5p, hsa-miR-92a-2-5p, hsa-miR-92a-3p,
hsa-miR-92b-3p, hsa-miR-92b-5p, hsa-miR-93-3p, hsa-miR-93-5p, hsa-miR-933, hsa-miR-934, hsa-miR-935, hsa-miR-936, hsa-miR-937-3p, hsa-miR-937-5p, hsa-miR-938, hsa-miR-939-3p, hsa-miR-939-5p, hsa-miR-940, hsa-miR-941, hsa-miR-942-3p, hsa-miR-942-5p, hsa-miR-943, hsa-miR-944, hsa-miR-95-3p, hsa-miR-95-5p, hsa-miR-9500, hsa-miR-96-3p, hsa-miR-96-5p, hsa-miR-98-3p,
hsa-miR-98-5p, hsa-miR-99a-3p, hsa-miR-99a-5p, hsa-miR-99b-3p, hsa-miR-99b-5p
